Organism: Mus musculus
Source: miEAA, GO Annotations indirect mature

microRNAs (10):
- mmu-miR-150-5p
- mmu-miR-1967
- mmu-miR-212-5p
- mmu-miR-26a-5p
- mmu-miR-3097-3p
- mmu-miR-3112-5p
- mmu-miR-329-3p
- mmu-miR-362-3p
- mmu-miR-376b-3p
- mmu-miR-717

microRNA set: positive regulation of T-helper 1 type immune response (GO:0002827)
